tRNA threonylcarbamoyladenosine modification
Rattus norvegicus, Gene Ontology annotations

The attachment of a carbonyl group and a threonine to the amino group of the adenine residue immediately 3' of the anticodon, in tRNAs that decode ANN codons (where N is any base).

Identifier: GO:0002949
Synonyms: t6A biosynthesis; t6A biosynthetic process; t6A tRNA modification; threonylcarbamoyladenosine anabolism; threonylcarbamoyladenosine biosynthesis; threonylcarbamoyladenosine biosynthetic process
Parent terms: is a tRNA modification
Aspect: biological process
Evidence codes: IBA biological aspect of ancestor; IEA electronic annotation; ISO sequence orthology; ISS sequence or structural similarity

Genes annotated directly (4):
- Osgepl1 (O-sialoglycoprotein endopeptidase-like 1): involved in, IEA; ISS; ISO
- Yrdc (yrdC N(6)-threonylcarbamoyltransferase domain containing): involved in, ISS; IBA; ISO
- Osgep (O-sialoglycoprotein endopeptidase): involved in, IEA; ISS; ISO
- Tprkb (Tp53rk binding protein): involved in, ISS; IBA; ISO
